Set: purine ribonucleoside binding (GO:0032550)
Species: Saccharomyces cerevisiae
Database: YeastEnrichr library GO Molecular Function 2018
Set type: genes annotated to a Gene Ontology molecular function

Genes (40):
ARF1, ARF2, ARF3, ARL1, BMS1, BUD4, CDC11, CDC12, CDC3, CDC42, CDC6, FOL2, FUN12, GCD11, GEM1, GTR2, LSC1, MSS1, NOG1, RAS2, RBG1, RBG2, RHO1, RHO2, RHO3,
RHO4, RHO5, SEC4, SHS1, SKI7, SRP101, SRP102, TEF1, TEF2, TSR1, TUB1, TUB2, TUB3, TUB4, YLF2
